Organism: Mus musculus
Source: RegNetwork

Targets (794):
2610528J11Rik, 6030458C11Rik, a, A330008L17Rik, Abca8b, Abcb11, Abcc4, Abcc5, Abhd3, Abhd6, Abl2, Abtb1, Accsl, Acd, Acer2, Acrbp, Acss1, Adam11, Adam9, Adamts4, Adcy6, Adcy9, Adgrb1, Agap1, Ahcyl2,
AI836003, Ak4, Akap17b, Alg6, Alpk3, Amigo1, Amigo3, Ank1, Ankrd13b, Ankrd29, Ankrd35, Ankrd44, Ankrd50, Anpep, Antxr2, Anxa11, Apba1, Apc, Arap3, Arel1, Arf5, Arfgap1, Arhgef1, Arid3a, Arid3b,
Ark2n, Arrb1, Arrdc2, Asb13, Asic1, Asph, Atf5, Atg4d, Atl2, Atp10d, Atp13a3, Atp1b4, Atp5mc2, Atxn1l, Atxn3, Atxn7, Atxn7l3, AU019823, B3galnt2, B3gnt8, Bag4, Bak1, Bap1, Barhl1, Baz2a,
BC003266, BC037034, BC043934, Bcl2, Bcl2l13, Bcl7a, Bclaf3, Bdnf, Bhmt2, Bloc1s5, Bltp3a, Blzf1, Bmf, Borcs6, Braf, Brpf1, Brpf3, Bsn, C77370, Camkv, Camsap3, Casc3, Casp2, Casz1, Cbs,
Cbx7, Ccbe1, Ccdc169, Ccdc83, Ccnj, Ccnjl, Cd276, Cd300lf, Cd34, Cd3g, Cdc25a, Cdc37l1, Cdc42bpg, Cdc42se1, Cdh22, Cdh5, Cdk16, Cdk19, Cdr2l, Cds2, Cecr2, Celf1, Celsr2, Cep85, Cgn,
Cgref1, Chtf8, Clasp1, Clasp2, Clic4, Cln6, Clybl, Cnnm1, Cnot1, Cntn2, Cntnap1, Cops7b, Coro2a, Cotl1, Cpeb3, Cpne2, Cpsf6, Cracd, Crb2, Creb1, Creld1, Csde1, Csf3, Csnk1g1, Csnk2a1,
Csrp1, Ctdsp2, Cutc, Cyb561d1, Cyp24a1, Cyth1, Daam1, Dagla, Dazap2, Dcaf10, Dcp1a, Dctn1, Ddx19b, Ddx42, Dhx33, Dicer1, Dll4, Dmkn, Dnai7, Dnajb5, Dnajc14, Dnal4, Dock3, Dpf2, Dpp9,
Dpy19l1, Dram2, Dtx4, Dus1l, Dusp6, Dusp7, Duxbl, Dynlt3, E2f2, E2f3, Eaf1, Ebf4, Ebpl, Ece1, Edem1, Edn1, Efcab14, Eif1ad, Eif4ebp1, Eif4ebp3, Eif5a2, Elac2, Elavl1, Eloa, Elovl1,
Elovl6, Emid1, Enpep, Entpd4, Epb41, Epha4, Ercc6, Erp44, Esrra, Esrrg, Esyt1, Ets1, Etv3, Etv6, Eva1a, Ewsr1, Exosc4, Eya1, Fam117a, Fam131b, Fam20b, Fam234a, Fam53c, Fam78b, Fam91a1,
Fbxo42, Fbxo45, Fbxw4, Fchsd1, Fen1, Fgf1, Fkbp15, Flot2, Fndc3b, Foxk1, Foxq1, Frmd5, Frmpd4, Fut1, Gabpb2, Galnt12, Galnt14, Galnt5, Galnt7, Gcnt1, Gcnt2, Gdnf, Gfra3, Gga2, Ggt7,
Ghsr, Gjc1, Glb1l2, Gls, Golga5, Gopc, Gpc6, Gpd1, Gprc5c, Grb10, Greb1l, Grhl1, Grin2b, Grsf1, Gsn, Gtpbp2, Gxylt1, H2-Aa, H4c8, H4c9, Hapln1, Hck, Hdc, Hddc3, Hes2,
Hic2, Hif1an, Hivep2, Hmgb3, Hnrnpa2b1, Hnrnpul2, Homez, Hoxb3, Hoxc6, Hs3st3a1, Htatsf1, Hycc2, Iba57, Ier3ip1, Ifitm10, Igll1, Ikbkg, Ikzf3, Ikzf4, Il10ra, Il15ra, Il16, Il1rn, Il34, Il7r,
Impa2, Ino80d, Inpp5k, Ints15, Ip6k1, Ipmk, Irf1, Irf4, Ist1, Itga8, Itga9, Jade2, Jmjd4, Jmjd8, Kcna1, Kcnc2, Kcnc3, Kcnh1, Kcnh3, Kcnip3, Kcnq4, Kcns3, Kctd21, Kdr, Khnyn,
Kif1b, Kif23, Klc2, Klc4, Klf16, Klhl24, Klhl25, Klhl6, Klk4, Kmt5c, Knop1, Kpna6, Krt12, Krt28, Krt79, Lactb, Lamc2, Lars2, Lbh, Lclat1, Lcorl, Lfng, Lhfpl2, Lif, Lifr,
Limd2, Limk1, Lin28a, Lin28b, Lmod1, Lnpep, Loxl1, Loxl4, Lrfn2, Lrp4, Lrrc36, Luzp1, Lypla2, M6pr, Madd, Mamdc2, Man1b1, Map2k3, Map2k7, Map3k10, Map3k11, Mapk12, Mapk14, Mapk8ip3, Mapre2,
Mark2, Masp1, Mbnl3, Mcl1, Mdga1, Med15, Med26, Memo1, Mfhas1, Mfn1, Mgat4a, Mgme1, Mical2, Mid1, Mideas, Miga1, Miip, Miso1, Mlec, Mlf2, Mllt6, Mlycd, Mmp11, Mobp, Mon1b,
Mrps10, Msh5, Msl1, Msrb3, Mtf1, Mthfr, Mtmr3, Mtus1, Myo18a, Myo9a, Myt1, Nags, Nars2, Nbeal2, Ncam1, Ncan, Nckap5l, Ncln, Ncor2, Ndufv3, Necab3, Nedd9, Nefm, Nemp1, Neo1,
Neu1, Nfib, Nfic, Nfkbib, Ngfr, Nherf2, Nhsl3, Niban2, Nin, Ninl, Nipal4, Nmnat1, Nol4l, Npl, Npsr1, Nptx1, Nr6a1, Nrm, Nt5dc1, Nup210, Nup50, Oaz2, Odf2, Ogfr, Ogg1,
Opcml, Ophn1, Orc2, Osbpl9, Ovol1, P2rx5, Pacs2, Pafah1b1, Pan2, Papola, Parp14, Pbx1, Pcdh12, Pcgf6, Pclo, Pcsk7, Pde7a, Peak1, Peli2, Pex26, Pgcka1, Phactr3, Phc2, Phf20, Phf23,
Phf7, Phox2b, Phyhip, Pi4k2b, Pierce1, Pigu, Pip4k2b, Pipox, Pkp4, Pla2g4d, Plagl1, Plagl2, Plb1, Plcb3, Plekha1, Plekha8, Plet1, Plk3, Plod3, Poc1b, Podxl, Ppat, Ppfia3, Ppm1f, Ppm1n,
Ppme1, Ppp1ca, Ppp1r16a, Ppp1r37, Ppp2r5c, Ppp4r3a, Ppp5c, Prdm1, Prdm2, Prrc1, Prtg, Ptpn1, Ptpn18, Ptprf, Qrich1, Rab3c, Rab3d, Rab6b, Rab8b, Rabep2, Rabl6, Rac3, Rad54l2, Ralgps2, Rapgefl1,
Rasgef1a, Rasl10b, Rassf3, Rbak, Rbm20, Rbm24, Rbm38, Rbm7, Rc3h2, Ret, Retreg2, Retreg3, Rfx5, Rfxank, Rhebl1, Rhobtb2, Rhoq, Rhot2, Ripor2, Rmnd5a, Rnf144a, Rnf40, Rnf43, Rnf44, Robo3,
Rps6ka1, Rps6ka4, Rreb1, Rspry1, Rsrc2, Rusc2, Rybp, Sack1h, Samd10, Samd4, Sanbr, Sash1, Satb2, Sbno1, Scara5, Scarb1, Scn2b, Scn4a, Scn4b, Scn5a, Scn8a, Scnn1a, Scrib, Scube1, Sebox,
Sec14l2, Sel1l, Sema4b, Sema4c, Sema4d, Sema4f, Septin11, Sertad3, Set, Setd7, Sez6, Sez6l, Sgpl1, Sh2b1, Sh3bp5l, Sh3tc2, Shisa6, Shisal1, Shtn1, Siah2, Sim1, Siral2, Sirt7, Slc16a6, Slc17a7,
Slc24a2, Slc25a15, Slc25a35, Slc25a53, Slc27a4, Slc35a4, Slc38a9, Slc39a9, Slc46a3, Slc4a10, Slc4a4, Slc67a2, Slc68a1, Slc6a17, Slc7a1, Slc7a6, Slc8a2, Slco2a1, Slitrk6, Smarcd2, Smcr8, Smg1, Smurf1, Snai1, Sncb,
Snx17, Snx18, Snx27, Sorcs2, Sort1, Sox11, Sp1, Spaca9, Speg, Spmip8, Spns3, Sprr2j-ps, Spsb4, Sptb, Src, Srebf2, Srf, Srrm3, Sstr3, St6gal1, St6galnac6, St8sia4, Stard13, Stard3, Stat3,
Stc1, Stk16, Stoml1, Strn3, Stx2, Sult4a1, Sun1, Suv39h1, Syde2, Syn2, Synj2, Syvn1, Szrd1, Tada3, Taf5l, Taf9b, Tanc2, Taz, Tbc1d1, Tbc1d4, Tbc1d8b, Tbx4, Tdg, Tead4, Tef,
Tent5c, Tet2, Tet3, Tgfbr1, Tgoln1, Them6, Thop1, Tjap1, Tlcd5, Tle3, Tlk2, Tmed4, Tmed9, Tmem116, Tmem120b, Tmem132e, Tmem151a, Tmem161b, Tmem168, Tmem184b, Tmem198, Tmem201, Tmem229b, Tmem25, Tmem44,
Tmem72, Tmem86a, Tmprss13, Tmtc2, Tnf, Tnfaip3, Tnfsf4, Tor2a, Traf6, Trappc10, Trappc6b, Treml1, Treml6, Triap1, Trib2, Tril, Trim46, Trim71, Trp53inp1, Trp53rkb, Trpc3, Trps1, Tsen54, Tspan12, Tspan15,
Tssk4, Ttc7, Tut7, Txnrd1, Uba7, Ubap2l, Ube2g1, Ube2j1, Ube2l3, Ube2r2, Ube2w, Ubn1, Ubr7, Ubtd1, Ulk3, Unc5c, Unc5cl, Usp12, Usp2, Usp37, Usp38, Usp45, Uvrag, Vamp1, Vamp5,
Vdr, Vegfa, Vps37b, Vps37c, Vsir, Vwc2, Wars1, Wdr1, Wipf2, Wiz, Wnt7a, Xkr7, Yes1, Yod1, Ypel2, Ypel3, Zbtb34, Zbtb37, Zbtb7a, Zbtb9, Zc3h11a, Zdhhc7, Zdhhc9, Zer1, Zfhx2,
Zfp148, Zfp276, Zfp385a, Zfp518a, Zfp523, Zfp618, Zfp655, Zfp687, Zfp691, Zfp704, Zfp827, Zfyve1, Zfyve27, Zmym3, Znrf1, Znrf3, Zswim4, Zswim5, Zswim6

Regulator: mmu-miR-351-5p
